# myofibril (GO:0030016)

Organism: Caenorhabditis elegans
Source: WormEnrichr library GO Cellular Component 2018
Set type: genes annotated to a Gene Ontology cellular component

Genes (9):
- twf-2 (Twinfilin)
- cpn-3 (Calponin-homology (CH) domain-containing protein)
- tmd-2 (Tropomodulin)
- tni-3 (Troponin I 3)
- daf-41 (Co-chaperone protein daf-41)
- D2092.4 (Thioredoxin domain-containing protein)
- tpi-1 (Triosephosphate isomerase)
- unc-94 (Tropomodulin)
- unc-78 (Actin-interacting protein 1)
